Organism: Homo sapiens
Source: Harmonizome dataset CTD Gene-Chemical Interactions
Set type: chemical
Association: gene-chemical associations by manual literature curation
Measurement: association by literature curation

Genes (10):
- ACACA (acetyl-CoA carboxylase alpha)
- RELA (RELA proto-oncogene, NF-kB subunit)
- TF (transferrin)
- PPARG (peroxisome proliferator activated receptor gamma)
- CASP3 (caspase 3)
- SIRT1 (sirtuin 1)
- FABP4 (fatty acid binding protein 4)
- F2 (coagulation factor II, thrombin)
- TNF (tumor necrosis factor)
- F3 (coagulation factor III, tissue factor)

Gene list: splitomicin
A benzochromenone that is 2,3-dihydro-1H-benzo[f]chromene substituted by an oxo group at position 3. It has been found to exhibit potential inhibitory activity against Sir2 proteins. (Chemical Entities of Biological Interest Ontology, CHEBI_75272)
Link: http://ctdbase.org/detail.go?type=chem&acc=C444426
